Organism: Homo sapiens
Source: Harmonizome dataset GeneRIF Biological Term Annotations
Set type: biological term
Association: gene-biological term associations from literature-supported statements describing functions of genes
Measurement: association by literature curation

Genes (12):
- CHGA (chromogranin A)
- MUC16 (mucin 16, cell surface associated)
- NR0B1 (nuclear receptor subfamily 0 group B member 1)
- PAX8 (paired box 8)
- NR5A1 (nuclear receptor subfamily 5 group A member 1)
- VEGFC (vascular endothelial growth factor C)
- MED12 (mediator complex subunit 12)
- CCL11 (C-C motif chemokine ligand 11)
- NFIB (nuclear factor I B)
- KLK3 (kallikrein related peptidase 3)
- MYOCD (myocardin)
- SPP1 (secreted phosphoprotein 1)

Set: retroperitoneal
